Disease: Sandhoff disease
Species: Mus musculus
Database: Alliance of Genome Resources disease annotations
Description: A GM2 gangliosidosis that is characterized by an accumulation of GM2 gangliosides, particularly in neurons, and that has material basis in mutation in the beta subunit of hexosaminidase (HEXB) on chromosome 5q13.
Identifier: DOID:3323
Synonyms: adult Sandhoff disease; beta-hexosaminidase-beta-subunit deficiencies; beta Hexosaminidase beta Subunit Deficiency; gangliosidosis G(M2), type II; Gangliosidosis, GM2, type II (Sandhoff or variant 0); GM2 Gangliosidosis, Type 2
Parent terms: is a GM2 gangliosidosis
Evidence codes: IEA electronic annotation; TAS traceable author statement

Associated genes (1):
- Hexb (hexosaminidase B): implicated, TAS (Hexb<tm1Rlp>) PMID:7550345; TAS (Hexb<tm1Rlp>) PMID:23028353; TAS (Hexb<tm1Rlp>) PMID:14722612; 3 more | implicated via orthology, IEA based on HEXB (Hsa)
